# PMC10243915-uxad037 Suppl Supplementary Table S1B-Table s3b.pdf-196-PRDM15 PRDM15

Organism: Homo sapiens
Source: Enrichr library Rummagene transcription factors
Set type: gene sets mined from supplementary tables of open-access papers
Resource: https://rummagene.com/

Genes (29):
- TRA2B (transformer 2 beta homolog)
- MBNL1 (muscleblind like splicing regulator 1)
- SNORC (secondary ossification center associated regulator of chondrocyte maturation)
- PRLR (prolactin receptor)
- COQ7 (coenzyme Q7, hydroxylase)
- PIK3CB (phosphatidylinositol-4,5-bisphosphate 3-kinase catalytic subunit beta)
- HSD17B2 (hydroxysteroid 17-beta dehydrogenase 2)
- SMARCA1 (SNF2 related chromatin remodeling ATPase 1)
- FCN2 (ficolin 2)
- RND1 (Rho family GTPase 1)
- RRP1B (ribosomal RNA processing 1B)
- TUT4 (terminal uridylyl transferase 4)
- TCTA (T cell leukemia translocation altered)
- MOGS (mannosyl-oligosaccharide glucosidase)
- MEF2C (myocyte enhancer factor 2C)
- CNN2 (calponin 2)
- HECW1 (HECT, C2 and WW domain containing E3 ubiquitin protein ligase 1)
- RAB4B (RAB4B, member RAS oncogene family)
- ADGRG5 (adhesion G protein-coupled receptor G5)
- KIAA0408 (KIAA0408)
- ATP8B2 (ATPase phospholipid transporting 8B2)
- FCN1 (ficolin 1)
- RDH5 (retinol dehydrogenase 5)
- FOS (Fos proto-oncogene, AP-1 transcription factor subunit)
- ARRB2 (arrestin beta 2)
- SHKBP1 (SH3KBP1 binding protein 1)
- TNFSF15 (TNF superfamily member 15)
- TREML2 (triggering receptor expressed on myeloid cells like 2)
- CIB2 (calcium and integrin binding family member 2)

Study: PMC10243915
